Organism: Mus musculus
Source: TransmiR v3, literature

Activated microRNAs (2):
- mmu-mir-202: PMID 23843232
- mmu-mir-383: PMID 24828505

Transcription factor: Sf1 (splicing factor 1)
